Organism: Homo sapiens
Source: DSigDB
Evidence: text mining of abstracts

Genes named with it (1):
- TTL (tubulin tyrosine ligase): PMID 23266080, 24898377, 24382799, 22094157, 23057348

Compound: triamterene
